PMC6044369-oncotarget-09-29162-s002.xlsx-TableS5A MYC Target functions-Unnamed 7 MYC
Homo sapiens, Enrichr library Rummagene transcription factors

Study: PMC6044369
Set type: gene sets mined from supplementary tables of open-access papers
Resource: https://rummagene.com/

Genes (18):
- RAB11A (RAB11A, member RAS oncogene family)
- PDK3 (pyruvate dehydrogenase kinase 3)
- FECH (ferrochelatase)
- CSDE1 (cold shock domain containing E1)
- MCCC2 (methylcrotonyl-CoA carboxylase subunit 2)
- MAT2B (methionine adenosyltransferase 2 non-catalytic beta subunit)
- PMPCB (peptidase, mitochondrial processing subunit beta)
- UQCR10 (ubiquinol-cytochrome c reductase, complex III subunit X)
- GOLPH3 (golgi phosphoprotein 3)
- BCKDHB (branched chain keto acid dehydrogenase E1 subunit beta)
- GSK3B (glycogen synthase kinase 3 beta)
- AZIN1 (antizyme inhibitor 1)
- TUSC2 (tumor suppressor 2, mitochondrial calcium regulator)
- ACADM (acyl-CoA dehydrogenase medium chain)
- CASP9 (caspase 9)
- NDUFS1 (NADH:ubiquinone oxidoreductase core subunit S1)
- NDUFB3 (NADH:ubiquinone oxidoreductase subunit B3)
- NBR1 (NBR1 autophagy cargo receptor)
